Tfam
Mus musculus, miEAA, miRTarBase mature

microRNAs (16):
mmu-miR-466p-3p, mmu-miR-466b-3p, mmu-miR-5098, mmu-miR-10a-5p, mmu-miR-466c-3p, mmu-miR-344e-3p, mmu-miR-339-5p, mmu-miR-1192, mmu-miR-706, mmu-miR-10b-5p, mmu-miR-344d-3p, mmu-miR-361-5p, mmu-miR-296-3p, mmu-miR-495-3p, mmu-miR-5113, mmu-miR-410-3p
